# SIADL(WBbt:0004989)

Organism: Caenorhabditis elegans
Source: WormEnrichr library Anatomic Associations WormBase 2018
Set type: genes associated with an anatomical structure

Genes (28):
- ace-3 (Carboxylic ester hydrolase)
- ace-4 (Carboxylic ester hydrolase)
- acr-15 (Acetylcholine receptor subunit alpha-type acr-15)
- ceh-17 (Homeobox protein ceh-17)
- ceh-24 (Homeobox protein ceh-24)
- cho-1 (High-affinity choline transporter 1)
- cog-1 (Homeobox domain-containing protein)
- dop-2 (Dopamine receptor 2)
- dop-3 (Dopamine receptor 3)
- goa-1 (Guanine nucleotide-binding protein G(o) subunit alpha)
- grk-2 (G protein-coupled receptor kinase 2)
- hlh-16 (BHLH domain-containing protein)
- lgc-58 (Ligand-Gated ion Channel)
- lim-4 (LIM/homeobox protein lim-4)
- rig-6 (Contactin rig-6)
- ser-2 (G-protein coupled receptors family 1 profile domain-containing protein;Tyramine receptor Ser-2)
- ser-3 (G-protein coupled receptors family 1 profile domain-containing protein)
- ser-6 (G-protein coupled receptors family 1 profile domain-containing protein)
- sro-1 (G-protein coupled receptors family 1 profile domain-containing protein)
- sup-9 (Two pore potassium channel protein sup-9)
- syg-1 (Ig-like domain-containing protein;Synaptogenesis protein syg-1)
- unc-103 (Cyclic nucleotide-binding domain-containing protein;Potassium voltage-gated channel unc-103)
- unc-17 (Vesicular acetylcholine transporter unc-17)
- unc-47 (Vesicular GABA transporter)
- unc-7 (Innexin;Innexin unc-7)
- unc-9 (Innexin;Innexin unc-9)
- unc-93 (Putative potassium channel regulatory protein unc-93)
- vab-8 (Kinesin-like protein vab-8)
